Relations of Homo sapiens DAZL in MSigDB transcription factor motif sets, through Pathway Commons

DAZL has its expression controlled by HSF1; HSF2; MAX; MYC; POU1F1.